# regulation of early endosome to late endosome transport

Organism: Homo sapiens
Source: Gene Ontology annotations
Aspect: biological process
Evidence codes: IBA biological aspect of ancestor; IEA electronic annotation; IMP mutant phenotype; NAS non-traceable author statement; TAS traceable author statement

Any process that modulates the frequency, rate or extent of early endosome to late endosome transport.

Genes annotated directly (9):
- DENND10 (DENN domain containing 10): involved in, IMP PMID:30771381; IBA
- DNAJC13 (DnaJ heat shock protein family (Hsp40) member C13): involved in, IMP PMID:18256511; IEA
- DENND10P1 (DENND10 pseudogene 1): involved in, IBA
- CHMP3 (charged multivesicular body protein 3): involved in, IMP (has input EGFR; has input EGF) PMID:16554368
- MAPK1 (mitogen-activated protein kinase 1): involved in, TAS PMID:19565474; IEA
- MAPK3 (mitogen-activated protein kinase 3): involved in, TAS PMID:19565474; IEA
- SRC (SRC proto-oncogene, non-receptor tyrosine kinase): involved in, IMP PMID:21724833
- MAP2K1 (mitogen-activated protein kinase kinase 1): involved in, TAS PMID:19565474; IEA
- MAP2K2 (mitogen-activated protein kinase kinase 2): involved in, TAS PMID:19565474; IEA

Complexes and other annotated entities (1):
- ESCRT-III complex: involved in, NAS PMID:16554368

Further genes annotated to more specific terms (11):
- SNX3 (sorting nexin 3)
- EZR (ezrin)
- RAB21 (RAB21, member RAS oncogene family)
- RDX (radixin)
- NF2 (NF2, moesin-ezrin-radixin like (MERLIN) tumor suppressor)
- VPS11 (VPS11 core subunit of CORVET and HOPS complexes)
- MSN (moesin)
- SNX12 (sorting nexin 12)
- DAB2 (DAB adaptor protein 2)
- MTMR2 (myotubularin related protein 2)
- PTPN23 (protein tyrosine phosphatase non-receptor type 23)

Identifier: GO:2000641
Parent terms: is a regulation of intracellular transport; is a regulation of vesicle-mediated transport
Regulates: regulates early endosome to late endosome transport
Child terms with annotated genes: negative regulation of early endosome to late endosome transport (2); positive regulation of early endosome to late endosome transport (9)
